Organism: Caenorhabditis elegans
Source: Gene Ontology annotations
Aspect: cellular component
Evidence codes: IBA biological aspect of ancestor; IEA electronic annotation

Genes annotated directly (4):
- erm-1 (Moesin/ezrin/radixin homolog 1): is active in, IBA | located in, IEA
- prmn-1 (PRoMiNin (5-transmembrane domain glycoprotein) homolog): is active in, IBA
- hum-5 (Unconventional myosin-Id): is active in, IBA
- hum-1 (Unconventional myosin-Ie): is active in, IBA

Further genes annotated to more specific terms (5):
act-5, arl-13, gcy-18, nrfl-1, gcy-8

GO term: microvillus
Thin cylindrical membrane-covered projections on the surface of an animal cell containing a core bundle of actin filaments. Present in especially large numbers on the absorptive surface of intestinal cells.
Identifier: GO:0005902
Parent terms: is a actin-based cell projection
Child terms with annotated genes: microvillus membrane (4); microvillar actin bundle (1)
